Organism: Homo sapiens
Source: Harmonizome dataset GeneRIF Biological Term Annotations
Set type: biological term
Association: gene-biological term associations from literature-supported statements describing functions of genes
Measurement: association by literature curation

Genes (7):
- AHR (aryl hydrocarbon receptor)
- CYP1A2 (cytochrome P450 family 1 subfamily A member 2)
- CYP3A4 (cytochrome P450 family 3 subfamily A member 4)
- HNF1A (HNF1 homeobox A)
- HNF4A (hepatocyte nuclear factor 4 alpha)
- MTTP (microsomal triglyceride transfer protein)
- NR1I2 (nuclear receptor subfamily 1 group I member 2)

Set: factor4alpha
